Transcription factor: PPARG (peroxisome proliferator activated receptor gamma)
Species: Homo sapiens
Database: ChEA3 tissue library, prostate
Content: genes co-expressed with the factor in samples of this tissue

Co-expressed genes (300):
COL13A1, APOBEC3C, IQCJ, FZD8, NRP1, NEU2, RP11-281P11.1, TNNT1, RP4-742C19.12, SHISA3, BCAR3, MAP4K4, NEFL, TMEM156, RNF182, LPAR1, ATG16L1, SLCO4A1, PSMD4P1, CDCP1, CALB1, SLC35F2, ADAM19, ABLIM3, GPR39,
RP11-275A14.1, GRPR, CAMK2G, ANXA7, PPEF2, VCL, C5orf46, RP11-441M10.1, SEC24C, RP11-373A6.1, DKK1, SULF2, SIPA1L1, POFUT4, OPRL1, VSTM5, SERPINB7, SYT16, NRBF2, DCBLD2, PSEN1, RPE65, AP3M1, NFE2L3, STX1A,
FNTB, GALNT6, EPHA2, GPR153, PIGC, OPN3, DPF3, FOXL1, PDE1C, MET, KRT37, FAM131B, NFU1P2, POLR3A, MPRIP, CNTNAP3, CCNY, SH3TC2, FUT8, SLC20A1, SEMA3A, KRT81, BMAL2, PARD3, PRSS3,
ECD, RP11-396M11.1, VEGFC, PLS3, CHML, RAC1P2, DCAF4, NGEF, ITGA3, PTK2, CYRIB, DNAJC9, PCDHA12, SEMA7A, INHBB, P2RY2, TRBV29OR9-2, KAT6B, CNTNAP3P2, LXN, PI3, NOX5, RPL26P3, LLNLR-271C9.1, SYT9,
CLTRN, ITGB1, C2CD2, MALL, ARB2BP, B3GALNT1, CLINT1, ADGRE5, CAPN2, RP11-545J16.1, SPAG9, FAM149B1, FBN2, KLF10, SEC13, ARHGAP29, TRIM9, DUSP6, OR2BH1P, EVA1A, EXT1, CLMP, FRMD6, DUSP4, H2BC14,
LOXL1, ERGIC2, RTRAF, SUMO3, SMURF2, PAX6, BNIP3P4, ASAP1, F2RL1, TMEM92, ZNF248, PODXL, KRTAP4-9, CTHRC1, VTI1B, MORF4L2P1, RP4-673D20.4, TNNI3, IL1RAPL2, SPIRE1, PKIA, LA16C-13E4.3, ZNF185, IQCJ-SCHIP1, LRATD2,
ADO, IL18, GPRC5C, HMGB1P36, BOD1, RPSAP52, ZDHHC3, ARHGEF28, MNAT1, PLPPR5, SOX21, SIRPB3P, MB21D2, CDC27, COTL1, BCL2L1, MYH15, IKBKE, PDE6D, MST1R, SIX4, TSPYL5, HCG4P5, SH3BP5L, RP11-479I16.2,
AC012501.3, HEY1, KLHL20, RIPK2, CEP170, MANSC4, DNAAF3, SPRED1, VIRMA, YBX1P7, CUL2, SAR1A, GSDMD, TMEM158, ZFYVE1, ASAH2B, KLHL5, RASL11A, PRR15, MKRN2, ZNF281, SAP30BP, ERICH5, PTTG1IP, TSPAN5,
RP11-40F6.1, HAS3, KIAA1549L, INAVA, C10orf55, TENM4, ETV5, POLR3G, ERO1A, MAX, NOP56P2, GBE1, PPP6R1, TUBA1C, PHLDA1, ADK, TBC1D23, KRT87P, IL37, CTD-2509G16.1, MIX23P2, TMSB4XP6, UXS1, H2AC8, KRTAP1-5,
KRTAP10-12, P4HA1, TMEM200C, EPB41L3, MARK2P11, PHKA1, TCN1, DRAP1, NOG, NES, LYPD1, RBM17P2, H2AC14, CREM, SPATS2L, B3GNT3, LTBP1, RP13-128O4.3, CTB-47B8.5, DNTTIP1, SLC4A11, VCF1, SLCO1B3, C3orf18, UBE2Z,
ZC3H12C, MSN, PLAU, ANXA11, WNT7A, FBXO34, UBASH3B, FABP9, TRAM1, CLIP2, PPP4R1, PTDSS1, NTSR1, COMMD5, BHLHE41, S100A16, RIN2, PXDN, CHRAC1, TAF2, ADORA2B, HMGA2, EHD4, LDHA, RASSF8,
KRT75, MAF1, SERPIND1, PGBD1, PYGL, AGPS, ZNF317, PSMC6, CDKN3, SUCO, COL6A2, CFAP20DC, NEDD1, POU1F1, CDH11, MYH16, H1-3, STK17A, IGF2BP2, HMGA1, CSTB, CTD-2509G16.3, MAPKAPK3, ZNF251, KRT86
